# box C/D RNP complex (GO:0031428)

Organism: Mus musculus
Source: miEAA, GO Annotations indirect mature

microRNAs (2):
mmu-miR-340-5p mmu-miR-501-5p
